amino acid transmembrane import into vacuole
Schizosaccharomyces pombe, Gene Ontology annotations

The directed movement of amino acids into the vacuole across the vacuolar membrane.

Identifier: GO:0032975
Synonyms: vacuolar amino acid import
Parent terms: is a amino acid transmembrane transport; is a vacuolar transmembrane transport
Child terms with annotated genes: basic amino acid transmembrane import into vacuole (5); neutral amino acid transmembrane import into vacuole (2); glutamate transmembrane import into vacuole (1); L-tyrosine transmembrane import into vacuole (1); asparagine transmembrane import into vacuole (3)
Aspect: biological process
Evidence codes: IMP mutant phenotype

Genes annotated directly (1):
- avt5 (vacuolar amino acid transmembrane transporter Avt5): involved in, IMP PMID:20388511

Further genes annotated to more specific terms (4):
fnx2, vsb1, vba2, fnx1
